Organism: Homo sapiens
Source: Enrichr library Rummagene kinases
Set type: gene sets mined from supplementary tables of open-access papers
Resource: https://rummagene.com/

Genes (18):
- CA3 (carbonic anhydrase 3)
- DES (desmin)
- F7 (coagulation factor VII)
- KDM3B (lysine demethylase 3B)
- EPHB3 (EPH receptor B3)
- MOAP1 (modulator of apoptosis 1)
- GAPDH (glyceraldehyde-3-phosphate dehydrogenase)
- MLLT1 (MLLT1 super elongation complex subunit)
- AKAP9 (A-kinase anchoring protein 9)
- KRT33A (keratin 33A)
- PRDX2 (peroxiredoxin 2)
- CCDC28A (coiled-coil domain containing 28A)
- CPD (carboxypeptidase D)
- FGD6 (FYVE, RhoGEF and PH domain containing 6)
- ELP3 (elongator acetyltransferase complex subunit 3)
- FSIP2 (fibrous sheath interacting protein 2)
- GDI2 (GDP dissociation inhibitor 2)
- FFAR4 (free fatty acid receptor 4)

Gene list: PMC7353125-nanomaterials-10-01223.nxml--HER2 N 15 ERBB2
Study: PMC7353125
